Organism: Homo sapiens
Source: Probes & Drugs

Targets (7):
- HDAC1 (histone deacetylase 1): cellular pActivity 6.48
- HDAC2 (histone deacetylase 2): cellular pActivity 6.48
- HDAC3 (histone deacetylase 3): cellular pActivity 6.48
- HDAC6 (histone deacetylase 6): cellular pActivity 6.48
- HDAC8 (histone deacetylase 8): biochemical pActivity 5.56
- KCNH2 (potassium voltage-gated channel subfamily H member 2): biochemical pActivity 4.29
- NCOR2 (nuclear receptor corepressor 2): cellular pActivity 8.19

Compound: PD134123
